Gene set: Ceramide (d18:1/9Z-18:1)
Organism: Homo sapiens
Source: Harmonizome dataset HMDB Metabolites of Enzymes
Set type: metabolite
Association: protein-metabolite associations by manual literature curation
Measurement: association by literature curation
Link: http://www.hmdb.ca/metabolites/HMDB04948

Genes (68):
- ABCA7 (ATP binding cassette subfamily A member 7)
- ACER1 (alkaline ceramidase 1)
- ACER2 (alkaline ceramidase 2)
- ASAH1 (N-acylsphingosine amidohydrolase 1)
- ASAH2 (N-acylsphingosine amidohydrolase 2)
- ASAH2B (N-acylsphingosine amidohydrolase 2B)
- B3GALT5 (beta-1,3-galactosyltransferase 5)
- B3GNT5 (UDP-GlcNAc:betaGal beta-1,3-N-acetylglucosaminyltransferase 5)
- CD1A (CD1a molecule)
- CD1B (CD1b molecule)
- CD1C (CD1c molecule)
- CD1D (CD1d molecule)
- CD1E (CD1e molecule)
- CERK (ceramide kinase)
- CERS1 (ceramide synthase 1)
- CERS5 (ceramide synthase 5)
- CERT1 (ceramide transporter 1)
- CPTP (ceramide-1-phosphate transfer protein)
- ENPP7 (ectonucleotide pyrophosphatase/phosphodiesterase 7)
- GALC (galactosylceramidase)
- GBA1 (glucosylceramidase beta 1)
- GBA2 (glucosylceramidase beta 2)
- GBGT1 (globoside alpha-1,3-N-acetylgalactosaminyltransferase 1 (FORS blood group))
- GLTP (glycolipid transfer protein)
- GLTPD2 (glycolipid transfer protein domain containing 2)
- GM2A (ganglioside GM2 activator)
- GPAA1 (glycosylphosphatidylinositol anchor attachment 1)
- KLRB1 (killer cell lectin like receptor B1)
- LBP (lipopolysaccharide binding protein)
- LCT (lactase)
- NPC2 (NPC intracellular cholesterol transporter 2)
- NSMAF (neutral sphingomyelinase activation associated factor)
- PIGA (phosphatidylinositol glycan anchor biosynthesis class A)
- PIGB (phosphatidylinositol glycan anchor biosynthesis class B)
- PIGC (phosphatidylinositol glycan anchor biosynthesis class C)
- PIGF (phosphatidylinositol glycan anchor biosynthesis class F)
- PIGG (phosphatidylinositol glycan anchor biosynthesis class G (EMM blood group))
- PIGH (phosphatidylinositol glycan anchor biosynthesis class H)
- PIGK (phosphatidylinositol glycan anchor biosynthesis class K)
- PIGL (phosphatidylinositol glycan anchor biosynthesis class L)
- PIGM (phosphatidylinositol glycan anchor biosynthesis class M)
- PIGN (phosphatidylinositol glycan anchor biosynthesis class N)
- PIGO (phosphatidylinositol glycan anchor biosynthesis class O)
- PIGP (phosphatidylinositol glycan anchor biosynthesis class P)
- PIGQ (phosphatidylinositol glycan anchor biosynthesis class Q)
- PIGS (phosphatidylinositol glycan anchor biosynthesis class S)
- PIGT (phosphatidylinositol glycan anchor biosynthesis class T)
- PIGU (phosphatidylinositol glycan anchor biosynthesis class U)
- PIGV (phosphatidylinositol glycan anchor biosynthesis class V)
- PIGW (phosphatidylinositol glycan anchor biosynthesis class W)
- PIGX (phosphatidylinositol glycan anchor biosynthesis class X)
- PIGY (phosphatidylinositol glycan anchor biosynthesis class Y)
- PIGZ (phosphatidylinositol glycan anchor biosynthesis class Z (Gwada blood group))
- PLEKHA8 (pleckstrin homology domain containing A8)
- PLEKHA8P1 (pleckstrin homology domain containing A8 pseudogene 1)
- PLPP1 (phospholipid phosphatase 1)
- PLPP2 (phospholipid phosphatase 2)
- PLPP3 (phospholipid phosphatase 3)
- SGMS1 (sphingomyelin synthase 1)
- SGMS2 (sphingomyelin synthase 2)
- SGPL1 (sphingosine-1-phosphate lyase 1)
- SMPD1 (sphingomyelin phosphodiesterase 1)
- SMPD2 (sphingomyelin phosphodiesterase 2)
- SMPD3 (sphingomyelin phosphodiesterase 3)
- SMPD4 (sphingomyelin phosphodiesterase 4)
- SPHK1 (sphingosine kinase 1)
- UGCG (UDP-glucose ceramide glucosyltransferase)
- UGT8 (UDP glycosyltransferase 8)
